# SN-38

Organism: Homo sapiens
Source: Probes & Drugs

Targets (4):
- ABCG2 (ATP binding cassette subfamily G member 2 (JR blood group)): cellular pActivity 6.75
- CYP3A4 (cytochrome P450 family 3 subfamily A member 4): biochemical pActivity 4.58
- BRD4 (bromodomain containing 4): biochemical pActivity 6.24
- TOP1 (DNA topoisomerase I): inhibitor; biochemical pActivity 6.11; drug target
